mdl-1 (Mad-like protein 1) (part 2 of 2)
Caenorhabditis elegans, GTRD 18.06

Method: at least one ChIP-seq meta-cluster of the factor in the promoter, -1000 to +100 bp from the transcription start site

Bound genes, continued:
hel-1, hex-3, hgo-1, hif-1, hil-2, hint-3, his-24, his-3, his-37, his-4, his-61, his-62, his-67, his-68, his-72, hlh-11, hlh-30, hmg-1.1, hmg-1.2, hmg-11, hmg-6, hmgr-1, hmgs-1, hmit-1.3, hphd-1,
hpo-11, hpo-34, hpo-9, hpr-17, hpr-9, hrg-1, hrg-13, hrpa-1, hrpf-1, hrpk-1, hrpr-1, hrpu-1, hrpu-2, hsp-1, hsp-110, hsp-3, hsp-6, hsp-60, hsp-90, hsr-9, hst-2, hst-6, htz-1, hum-5, hxk-2,
hxk-3, hyl-2, hyls-1, icd-1, icd-2, icl-1, idh-1, idh-2, idhb-1, idhg-2, ifbp-1, ife-2, ifet-1, iff-2, ift-43, ify-1, ikke-1, ile-2, ima-1, imb-1, imb-3, immp-1, immt-1, imp-2, imp-3,
ins-39, intk-1, ints-1, ints-4, inx-12, inx-13, ipgm-1, ipla-2, ipla-3, ipla-6, ipla-7, ipp-5, ippk-1, irld-6, irx-1, islo-1, isp-1, isw-1, ivd-1, ivns-1, jhdm-1, jmjd-1.2, jmjd-4, jnk-1, jph-1,
jtr-1, jun-1, K01A12.9, K01A12.t2, K01A12.t4, K01A12.t5, K01A2.10, K01G5.10, K01G5.11, K02A11.5, K02A11.6, K02A11.9, K02A4.11, K02A4.13, K02A4.3, K02A4.4, K02A4.8, K02A4.9, K02A4.t1, K02A6.3, K02B12.11, K02B9.6, K02B9.9, K02C4.2, K02C4.8,
K02D10.1, K02D10.3, K02D10.4, K02D10.8, K02D7.8, K02D7.t1, K02E2.11, K02F2.11, K02F2.5, K02F2.8, K02F3.2, K02G10.14, K02G10.9, K03B8.18, K03B8.t1, K03C7.11, K03C7.6, K03C7.8, K03H9.8, K04C1.2, K04C2.10, K04C2.11, K04C2.3, K04C2.t3, K04F10.7,
K04G7.1, K05C4.7, K05F1.6, K05G3.6, K06A4.13, K06A4.t1, K07A1.19, K07A1.t1, K07A9.5, K07A9.6, K07C10.2, K07C10.6, K07C5.13, K07C5.3, K07D4.1, K07D4.2, K07E3.4, K07F5.21, K08A8.4, K08B12.6, K08B12.9, K08B5.4, K08B5.5, K08B5.t1, K08D12.3,
K08E5.10, K08E7.11, K08E7.t1, K08F11.6, K08F11.7, K08F4.14, K08F4.3, K08F8.10, K08F8.8, K08H10.14, K08H10.16, K09A11.t1, K09C8.11, K09C8.t1, K09E2.3, K09E9.1, K09H9.8, K10B3.5, K10C3.10, K10C3.9, K10D2.5, K10D3.6, K10D3.9, K10H10.11, K10H10.14,
K11D12.13, K11D2.4, K11H12.12, K11H12.13, K11H12.8, K11H12.t1, K11H3.11, K11H3.9, K11H3.t2, K12G11.14, K12H4.5, kars-1, kat-1, kbp-4, kel-1, kel-3, kin-1, kin-20, kin-29, kin-3, klc-1, klf-1, klf-3, klp-11, klp-13,
klp-18, knl-2, knl-3, ksr-2, kvs-3, larp-1, larp-5, lbp-9, ldh-1, lea-1, lec-1, lec-2, lec-4, lec-9, let-526, let-607, let-7, let-70, let-721, lev-9, lex-1, lfe-2, lgg-1, lgg-2, lhgd-1,
lias-1, lido-7, lig-4, lin-13, lin-14, lin-15B, lin-23, lin-28, lin-29, lin-35, lin-38, lin-39, lin-4, lin-40, lin-42, lin-46, lin-49, lin-5, lin-53, lin-54, lin-59, lin-66, lin-7, lin-9, linc-100,
linc-105, linc-107, linc-108, linc-118, linc-125, linc-126, linc-131, linc-143, linc-153, linc-2, linc-22, linc-27, linc-33, linc-34, linc-35, linc-43, linc-44, linc-48, linc-50, linc-54, linc-58, linc-72, linc-73, linc-78, linc-81,
linc-84, linc-91, linc-92, lipl-2, lipl-5, lis-1, lit-1, LLC1.120, lmd-2, lmd-3, lmp-1, lmtr-3, lntl-1, lpd-7, lrk-1, lron-10, lsm-5, lsm-7, lst-5, lst-6, lsy-2, ltah-1.2, lys-4, M01E5.t1, M01H9.3,
M01H9.6, M02B7.2, M02D8.3, M02F4.t1, M02F4.t2, M03C11.3, M04B2.12, M04F3.4, M106.6, M117.1, M117.11, M117.12, M163.11, M163.19, M163.20, M163.t2, M28.13, M57.3, M57.t1, M60.4, M60.6, M7.15, M88.10, maa-1, mab-10,
mab-3, maco-1, madd-3, madf-11, madf-9, maea-1, mai-2, mak-2, malt-1, mans-1, mans-3, maph-1.1, marc-6, mars-1, mask-1, mat-1, math-33, mbk-1, mbk-2, mboa-3, mca-1, mca-2, mcm-3AP, mcp-1, mcrs-1,
mdh-1, mdh-2, mdl-1, mdt-1.2, mdt-19, mdt-22, mdt-26, mdt-6, meg-3, meic-1, mek-1, mekk-3, mel-26, melo-1, melo-2, memb-1, mep-1, mes-2, met-1, metl-1, metr-1, mev-1, mex-1, mfsd-13.1, mfsd-8.1,
mgrn-1, micu-3, mif-2, mif-3, mif-4, mig-17, mig-38, mig-5, mir-1831, mir-2, mir-2214, mir-2218.1, mir-229, mir-238, mir-241, mir-253, mir-270, mir-354, mir-47, mir-4929, mir-52, mir-53, mir-54, mir-55, mir-5549,
mir-5595, mir-56, mir-58.1, mir-64, mir-65, mir-66, mir-73, mir-74, mir-77, mir-788, mir-79, mir-80, mir-8186.2, mir-8201, mir-8209, mir-8210, mir-90, misc-1, miz-1, mlk-1, mmad-1, mnk-1, mob-3, mocs-1, moe-3,
mog-4, molo-1, mom-1, mop-25.1, mppb-1, mrck-1, mre-11, mrg-1, mrp-2, mrp-3, mrpl-12, mrpl-15, mrpl-18, mrpl-28, mrpl-37, mrpl-40, mrpl-49, mrpl-55, mrpl-9, mrpr-1, mrps-21, mrps-31, mrps-7, msra-1, mstr-1,
mtcu-2, mtl-1, mtm-3, mtx-1, mut-15, myrf-1, myrf-2, nac-1, nac-3, nadk-2, nape-1, nas-10, nas-29, natc-1, nbet-1, ncs-2, ndab-2, ndc-80, ndk-1, ndrr-2, ndua-8, ndub-8, nduc-2, nduf-11, nduf-2.2,
nep-26, nex-2, nfki-1, nfx-1, nfya-1, ngat-1, nhl-2, nhl-3, nhr-1, nhr-104, nhr-114, nhr-119, nhr-121, nhr-122, nhr-13, nhr-133, nhr-135, nhr-137, nhr-14, nhr-142, nhr-151, nhr-178, nhr-180, nhr-19, nhr-193,
nhr-202, nhr-206, nhr-207, nhr-21, nhr-228, nhr-237, nhr-25, nhr-255, nhr-256, nhr-3, nhr-31, nhr-32, nhr-34, nhr-35, nhr-42, nhr-47, nhr-48, nhr-49, nhr-50, nhr-56, nhr-57, nhr-58, nhr-60, nhr-66, nhr-68,
nhr-79, nhr-80, nhr-84, nhr-85, nhr-87, nifk-1, nipa-1, nipi-3, nkat-3, nkb-3, nlp-27, nlp-31, nlp-34, nlt-1, nmat-2, nnt-1, noca-2, nol-10, nola-3, nono-1, nop-1, nosr-1, npp-1, npp-12, npp-18,
npp-19, npp-20, npp-3, npp-6, npp-7, npp-8, npr-23, nra-2, nrde-2, nrsn-1, nspa-9, nspc-17, nspe-8, nte-1, ntfc-1, ntl-11, ntl-2.1, ntl-2.2, ntl-3, num-1, nuo-1, nurf-1, nxf-1, oac-14, oatr-1,
oaz-1, obr-4, oga-1, ogt-1, orc-5, osgn-1, osm-11, otub-2, pab-2, pabp-2, pafo-1, pah-1, pals-2, pals-31, panl-3, pap-1, paqr-1, paqr-2, par-2, par-5, pas-5, patr-1, pbrm-1, pbs-1, pbs-3,
pcca-1, pccb-1, pcf-11, pck-1, pck-2, pcm-1, pcn-1, pcrg-1, pcyt-1, pde-12, pde-2, pde-4, pde-6, pdhk-2, pdi-1, pdi-2, pdi-3, pdi-6, pdtf-1, peb-1, pek-1, pept-1, pes-5, pfd-1, pfs-2,
pghm-1, pgph-3, phaf-1, phdh-1, phf-34, phka-1, phm-2, pho-11, pho-9, pifk-1B, pig-1, piga-1, piit-1, pinn-1, pir-2, pisy-1, pitr-1, pix-1, pkc-3, pkg-2, pkhm-2, pld-1, plin-1, plp-2, plpp-1.3,
plrg-1, pmk-2, pmlr-1, pmpl-1, pms-2, pmt-1, pmt-2, pnk-1, polh-1, ppcd-1, ppk-3, ppm-1.A, ppm-2, pptr-1, pqbp-1.2, pqn-20, pqn-21, pqn-27, pqn-39, pqn-51, pqn-53, pqn-59, pqn-70, pqn-71, pqn-87,
prdx-2, prel-3, pri-2, pro-1, prp-19, prp-31, prp-40, prp-8, prx-6, ptl-1, ptr-15, ptr-24, ptr-6, ptrn-1, puf-9, pyc-1, pyk-2, pyp-1, pyr-1, R01B10.2, R01B10.7, R01E6.19, R01H5.2, R01H5.t1, R02D5.17,
R02D5.21, R02D5.22, R02D5.23, R02E12.9, R02E4.3, R03E9.10, R03E9.6, R03E9.7, R03E9.9, R03G5.6, R03G8.4, R04A9.t1, R04B5.5, R04D3.t2, R04D3.t3, R04E5.17, R04E5.8, R04E5.9, R04E5.t6, R04F11.23, R04F11.7, R05D7.2, R05F9.14, R05F9.15, R05G6.5,
R05H11.2, R05H11.4, R05H5.3, R06C1.10, R06C1.4, R06C1.8, R07B7.20, R07E3.4, R07E4.1, R07E4.3, R07E4.5, R07E5.17, R07E5.7, R08C7.11, R08C7.16, R08E3.12, R08E3.9, R08E5.1, R09A8.7, R09A8.8, R09B5.11, R102.7, R106.6, R106.8, R107.5,
R10E11.10, R10E4.1, R10E9.3, R11.t1, R11.t2, R11.t3, R119.5, R11A5.6, R11B5.3, R11B5.t2, R11E3.1, R11F4.1, R12B2.6, R12C12.13, R12C12.6, R12E2.13, R12G8.1, R13A5.16, R13A5.7, R13G10.5, R13H4.13, R13H8.4, R144.16, R148.3, R151.1,
R151.11, R151.12, R151.14, R160.11, R166.10, R166.11, R186.3, R186.8, R31.2, R31.7, rab-1, rab-11.1, rab-14, rab-18, rab-3, rab-5, rab-7, rabr-1, rad-51, rad-54.L, rad-54.L2, ragc-1, ran-1, ran-5, rbc-1,
rbc-2, rbd-1, rbf-1, rbg-1, rbg-3, rbm-25, rbm-26, rbm-39, rbr-2, rcat-1, rcor-1, rde-4, reps-1, ret-1, rfc-4, rfgp-1, rfip-1, rga-1, rga-8, rgef-1, rgs-1, rgs-6, rheb-1, rhy-1, rib-2,
ric-19, ric-3, rilp-1, riok-1, rips-1, rme-1, rme-4, rncs-1, rnf-1, rocf-1, romo-1, rpa-2, rpac-19, rpb-11, rpb-7, rpc-1, rpl-10a, rpl-11.1, rpl-11.2, rpl-12, rpl-14, rpl-15, rpl-18A, rpl-21, rpl-22,
rpl-23, rpl-28, rpl-29, rpl-3, rpl-31, rpl-35, rpl-35A, rpl-36, rpl-36A, rpl-37A, rpl-38, rpl-39, rpl-4, rpl-41.2, rpl-5, rpl-6, rpl-7, rpl-7A, rpl-8, rpl-9, rplp-2.1, rpn-11, rpn-13, rpn-3, rpn-9,
rpoa-1, rpr-1, rps-11, rps-12, rps-13, rps-14, rps-15, rps-15A, rps-17, rps-18, rps-19, rps-20, rps-21, rps-23, rps-24, rps-26, rps-27A, rps-28, rps-29, rps-3, rps-3A, rps-4, rpsa-1, rpt-2, rrf-2,
rsd-3, rskn-2, rsl-24D1, rsp-1, rsp-2, rsp-3, rsp-5, rsp-6, rsp-7, rsp-8, rsr-1, rsu-1, rte-1, rtw-6, rund-1, ruvb-2, sac-2, saeg-1, saeg-2, sam-4, sar-1, sas-5, sax-1, sax-7, sbt-1,
scav-3, scc-2, scd-1, sco-1, scpl-3, scpr-1, scyl-1, sdc-1, sdc-2, sdha-1, sdz-1, sea-2, sec-12, sec-15, sec-16A.2, sec-23, sec-24.1, sec-3, sec-61.A, sec-61.B, sec-61.G, seip-1, selt-1.1, sem-5, serp-1.1,
serp-1.2, set-16, set-21, set-26, set-4, sft-4, sftb-1, sfxn-1.5, sgca-1, sgt-1, simr-1, sir-2.2, ska-3, skn-1, skr-11, skr-19, slc-25A21, slc-25A29, slc-25A37, slc-25A42, slc-36.4, slcr-46.3, sld-2, slrp-1, sls-2.1,
sls-2.13, sls-2.16, sls-2.18, sls-2.2, sls-2.4, sls-2.5, sls-2.6, sls-2.8, sls-2.9, sma-10, sma-2, sma-9, smcl-1, smd-1, smgl-2, smk-1, smr-1, smrd-1, sms-2, smy-2, smy-4, sna-3, snap-1, snb-1, snf-10,
snfc-5, snr-1, snr-3, snr-4, snrp-3, snrp-40.1, snt-2, snt-4, snu-13, snx-1, snx-13, snx-3, soc-3, sop-2, sor-3, spat-2, spat-3, spc-1, spcs-2, spd-5, spds-1, spe-46, spig-18, spin-4, spk-1,
spp-18, spp-3, spp-5, spp-8, spr-1, sptf-3, sptl-3, sqd-1, sqv-3, sqv-8, srbc-79, srdh-1, sre-23, srh-16, srh-17, srh-2, srh-269, srh-76, srh-89, sri-5, srlf-7, srp-7, srpa-68, srpr-2.2, srr-10,
srv-1, srv-7, srw-145, srx-21, srz-62, ssup-72, sta-1, sti-1, str-176, sucl-1, suco-1, suox-1, sup-1, sup-39, sup-6, sup-7, supr-1, sur-5, sut-2, swp-1, swsn-1, swsn-3, swsn-7, swt-1, swt-4,
syd-2, syf-2, sym-3, sym-4, sys-1, syx-5, szy-20, T01B10.10, T01B10.13, T01B10.9, T01B4.7, T01B4.t1, T01B4.t2, T01B6.8, T01B6.9, T01C8.2, T01G1.2, T01G1.6, T01G1.7, T01H3.7, T01H3.8, T02C12.6, T02E1.2, T02E1.9, T03E6.13,
T03E6.t1, T03F7.14, T03F7.8, T04A8.17, T04A8.8, T04C10.7, T04C10.8, T04C12.11, T04C12.18, T04C12.21, T04C12.22, T04C12.24, T04C12.27, T04C12.29, T04C12.31, T04C12.8, T04C4.3, T04F3.1, T05A8.9, T05C3.6, T05C7.3, T05H4.16, T06C12.16, T06D8.11, T06D8.17,
T06D8.9, T06E8.4, T06E8.6, T07D3.12, T07E3.4, T07H6.t2, T08G5.11, T09A12.6, T09B4.3, T09B4.t1, T09B4.t2, T09E11.11, T09F3.2, T09F3.6, T10B10.11, T10B10.14, T10B10.4, T10B10.t1, T10B10.t2, T10B11.6, T10B5.13, T10B5.3, T10B5.4, T10C6.15, T10E10.11,
T11F1.10, T11F9.24, T11F9.25, T11G6.2, T11G6.5, T12G3.2, T12G3.9, T13C5.6, T13H2.9, T14B1.1, T14B4.14, T14B4.15, T14F9.13, T14F9.16, T14F9.19, T14F9.20, T14F9.t1, T14G11.1, T14G8.3, T16G1.6, T16G1.7, T19A6.1, T19B4.8, T19B4.9, T19C3.11,
T19C3.4, T19C4.11, T19C4.16, T19E7.22, T19E7.25, T19E7.26, T19E7.29, T19H5.4, T20B12.12, T20B3.1, T20D4.13, T20F10.2, T21B4.18, T21B4.19, T21B4.20, T21B4.t1, T21C12.11, T21D12.7, T21H3.1, T22A3.11, T22A3.t1, T22B7.7, T22C1.11, T22C1.17, T22C8.6,
T22F3.10, T22F3.2, T23E1.7, T23F1.8, T23F1.9, T23F1.t1, T23F11.10, T23F11.9, T23F2.10, T23F2.11, T23F6.3, T23H2.3, T23H4.t1, T24A11.5, T24A11.7, T24A11.8, T24B8.22, T24C2.5, T24D3.2, T24D8.14, T24E12.13, T24H10.11, T25C12.7, T25C12.8, T26A8.6,
T26C11.10, T26C11.t1, T26C12.1, T26E3.13, T26G10.1, T27A1.1, T27A3.12, T27A3.9, T27A8.8, T27D1.4, T27D12.10, T27D12.8, T27E4.14, T27E9.2, T27F2.5, T27F2.6, T28B11.1, T28B11.12, T28B11.13, T28B11.14, T28B11.17, T28B11.18, T28B11.21, T28B11.22, T28B11.3,
T28B11.5, T28B11.6, T28B8.1, T28B8.11, T28C12.10, T28C6.8, T28D6.10, T28D6.13, T28D6.15, T28D6.5, T28D9.1, T28D9.11, T28D9.13, T28F4.1, T28F4.4, T28F4.7, taap-1, taf-10, taf-12, taf-3, taf-4, taf-6.2, tag-180, tag-280, tag-281,
tag-294, tag-325, tag-340, tag-343, tag-353, tag-52, tag-65, tag-96, tap-1, tasp-1, tat-4, tatn-1, tax-6, tba-2, tbb-1, tbb-2, tbc-1, tbc-11, tbc-14, tbc-18, tbc-6, tbg-1, tctn-1, tdo-2, tdpt-1,
tent-5, tex-2, tfg-1, thoc-7, thum-1, tif-1A, tig-2, tim-1, timm-17B.1, timm-23, tir-1, tlk-1, tlp-1, tmbi-4, tmed-1, tmed-10, tmem-107, tmem-184, toca-1, tom-1, tomm-20, top-2, tos-1, tpa-1, tpan-1,
tps-2, tram-1, trap-1, trap-2, trap-3, tre-1, trm-2A, trpp-9, trxr-1, try-3, tsp-12, tsp-21, tsr-2, ttc-36, ttc-4, ttc-7, ttr-41, ttr-45, tts-1, tub-2, twf-2, twk-25, twk-5, tyr-3, ubc-21,
ubc-22, ubc-25, ubc-3, ubc-6, ubc-7, ubq-1, ubq-2, ubql-1, ubxn-2, ubxn-3, ucr-1, ucr-2.1, ucr-2.2, ufd-3, uggt-1, uggt-2, ugt-18, ugt-20, ugt-49, ugt-64, ugtp-1, ulp-4, unc-108, unc-112, unc-115,
unc-116, unc-132, unc-14, unc-16, unc-18, unc-23, unc-32, unc-33, unc-37, unc-40, unc-49, unc-60, unc-76, unc-85, unc-94, uncp-18, unk-1, usp-14, usp-39, usp-4, usp28, utp-20, utx-1, uvs-1, vab-10,
vdac-1, vem-1, VF13D12L.3, VF15C11L.1, vgln-1, vha-1, vha-12, vha-13, vha-15, vha-16, vha-3, vha-8, vig-1, vnut-1, vpr-1, vps-25, vps-32.1, vps-33.1, vps-36, vps-4, vps-51, vps-60, vps-72, W01A8.2, W01A8.8,
W01C8.13, W01C8.5, W01C9.6, W01D2.3, W01D2.7, W01D2.9, W01G7.4, W01H2.11, W02B3.3, W02C12.4, W02D9.2, W02H3.t1, W03C9.5, W03C9.9, W03F8.4, W03G11.t1, W04B5.3, W04B5.5, W04C9.2, W04C9.6, W04D12.2, W04D2.14, W04D2.4, W04D2.7, W05B2.8,
W05H7.1, W05H9.3, W05H9.4, W06A7.12, W06A7.8, W06B11.7, W06B11.8, W06B11.9, W06F12.5, W06F12.8, W06H8.12, W06H8.14, W06H8.15, W06H8.17, W06H8.5, W06H8.6, W07E11.1, W07E11.7, W08E12.7, W08G11.6, W09B6.4, W09D6.10, W09D6.5, W09D6.t1, W09D6.t2,
W09G10.t1, W09G10.t2, W09G10.t3, W09H1.7, W10C8.13, W10C8.16, W10C8.9, wah-1, wapl-1, WBGene00007069, WBGene00014038, WBGene00016041, WBGene00017862, WBGene00017915, WBGene00017953, WBGene00019083, WBGene00019359, WBGene00021803, WBGene00021837, WBGene00195249, wdr-23, wdr-5.3, wdr-62, wee-1.3, wht-3,
wht-7, wip-1, wrt-3, wshc-2, wts-1, wve-1, wwp-1, xbp-1, xbx-6, xdh-1, xnd-1, xpo-1, Y104H12A.t1, Y105C5A.1268, Y105C5A.1272, Y105C5B.1415, Y105C5B.9, Y105C5B.t1, Y105C5B.t4, Y105E8A.13, Y105E8B.14, Y106G6E.7, Y110A7A.24, Y111B2A.12, Y111B2A.32,
Y111B2A.33, Y111B2A.34, Y119C1A.1, Y15E3A.13, Y15E3A.5, Y15E3A.7, Y15E3A.8, Y17D7C.3, Y17G7A.4, Y17G7B.18, Y17G7B.25, Y17G7B.8, Y17G9B.5, Y18D10A.3, Y18D10A.4, Y22D7AL.10, Y24D9A.10, Y24D9A.6, Y24D9A.7, Y24D9A.9, Y24F12A.1, Y25C1A.8, Y32B12B.2, Y34B4A.15, Y34D9A.8,
Y37A1B.332, Y37A1B.333, Y37A1B.334, Y37A1B.335, Y37A1B.336, Y37A1B.337, Y37A1B.t1, Y37B11A.3, Y37D8A.4, Y37E11AL.3, Y37E11AM.2, Y37E11C.3, Y37E3.20, Y37E3.29, Y38A10A.10, Y38A10A.8, Y38E10A.30, Y38E10A.33, Y38F2AL.10, Y38F2AL.12, Y38F2AL.8, Y38F2AR.14, Y38F2AR.16, Y39A1A.10, Y39A1A.21,
Y39A1A.22, Y39A1A.28, Y39B6A.1, Y39B6A.37, Y39B6A.43, Y39B6A.5, Y39B6A.t9, Y39E4B.6, Y39G10AR.11, Y39G8B.2, Y40A1A.2, Y40C5A.16, Y40C5A.17, Y41C4A.11, Y41C4A.23, Y41C4A.24, Y41C4A.9, Y41D4A.4, Y41D4A.6, Y41D4B.35, Y41D4B.4, Y41E3.459, Y41G9A.13, Y42H9AR.1, Y43C5A.3,
Y43F8B.2, Y43F8C.22, Y43F8C.3, Y43F8C.t6, Y44A6C.1, Y44A6C.3, Y44A6C.4, Y44E3A.1, Y45G12B.2, Y46E12BL.2, Y46E12BL.9, Y46G5A.15, Y46G5A.18, Y46G5A.36, Y46G5A.40, Y47D3A.14, Y47D3B.23, Y47D3B.24, Y47G6A.5, Y48A6B.3, Y48B6A.18, Y48B6A.21, Y48B6A.23, Y48G8AL.13, Y48G8AL.19,
Y49A10A.2, Y49E10.18, Y49E10.21, Y49E10.34, Y49E10.36, Y49F6B.2, Y51A2D.13, Y51F10.7, Y51H4A.939, Y51H7BR.9, Y51H7BR.t1, Y52B11A.19, Y53C12B.7, Y53F4B.11, Y53F4B.45, Y53F4B.47, Y53F4B.48, Y53F4B.9, Y53G8AL.3, Y53G8AM.8, Y54E10A.25, Y54E10BR.2, Y54F10AM.6, Y54F10AM.8, Y54G11A.17,
Y54G11A.2, Y54G11A.7, Y54G2A.26, Y54G2A.66, Y55B1AR.2, Y55B1BL.1, Y55F3AM.9, Y55F3AR.2, Y55F3BR.15, Y55F3BR.17, Y55F3BR.19, Y55F3BR.9, Y56A3A.31, Y56A3A.33, Y57A10A.38, Y57E12AL.1, Y57E12AL.6, Y57G11C.1135, Y57G11C.1136, Y57G11C.1146, Y57G11C.3, Y57G11C.5, Y59A8B.24, Y59A8B.37, Y59C2A.3,
Y59E1B.5, Y59E1B.t2, Y59E9AL.36, Y61A9LA.3, Y62E10A.13, Y62F5A.12, Y65A5A.t2, Y65A5A.t3, Y65B4BR.10, Y66D12A.24, Y67A10A.14, Y67D8A.6, Y67D8A.7, Y67D8A.9, Y69A2AR.18, Y69A2AR.39, Y69E1A.15, Y71F9AL.19, Y71F9AL.21, Y71F9AL.9, Y71G10AR.5, Y71G12B.13, Y71G12B.30, Y71G12B.35, Y71G12B.37,
Y71G12B.44, Y71H2AM.20, Y71H2AM.3, Y71H2B.8, Y73B6BL.282, Y73B6BL.284, Y73B6BL.29, Y73F8A.1160, Y73F8A.1162, Y73F8A.5, Y74C9A.6, Y75B12B.16, Y75B8A.23, Y75B8A.41, Y77E11A.7, Y7A9D.62, Y7A9D.63, Y7A9D.65, Y7A9D.t2, Y82E9BR.27, Y82E9BR.3, Y82E9BR.30, Y82E9BR.t1, Y87G2A.1, Y87G2A.18,
Y94H6A.3, Y94H6A.5, Y95B8A.16, Y97E10AR.1, Y97E10AR.6, Y97E10C.1, ymel-1, zak-1, ZC13.1, ZC190.13, ZC204.14, ZC404.17, ZC443.3, ZC443.4, ZC443.8, ZC449.10, ZC449.t1, ZC47.8, ZC506.1, ZC8.6, zfp-1, zfp-3, zfr-1, zip-1, zip-2,
zip-3, zip-9, ZK1010.10, ZK112.4, ZK1251.15, ZK1290.14, ZK1290.22, ZK1290.5, ZK1307.1, ZK1320.9, ZK154.5, ZK154.6, ZK154.8, ZK154.t3, ZK20.10, ZK20.8, ZK20.9, ZK228.3, ZK228.t1, ZK265.10, ZK285.2, ZK287.12, ZK377.13, ZK470.11, ZK470.2,
ZK470.9, ZK484.10, ZK484.11, ZK484.6, ZK484.9, ZK524.4, ZK546.20, ZK563.8, ZK563.t1, ZK593.13, ZK593.14, ZK596.2, ZK6.8, ZK617.11, ZK632.10, ZK632.11, ZK632.17, ZK632.4, ZK632.9, ZK637.12, ZK637.19, ZK643.9, ZK673.2, ZK678.11, ZK678.t1,
ZK688.10, ZK688.5, ZK688.7, ZK697.16, ZK783.8, ZK783.t1, ZK792.10, ZK822.t1, ZK829.13, ZK829.7, ZK856.5, ZK858.6, ZK892.3, ZK899.10, ZK899.9, ZK899.t1, ZK909.3, ZK970.11, ZK994.7, ZK994.t2, znf-207, znf-782, ztf-13, ztf-27, ztf-3,
ztf-7, zyg-1, zyg-11, zyg-9, zyx-1
